Pathway: Aprotinin Action Pathway
Species: Rattus norvegicus
Database: SMPDB, Enrichment Map gene sets
Identifier: SMP0000288
Note: members projected from human orthologs

Genes (18):
Col1a1, F10, F12, F13a1, F13b, F2, F3, F7, F8, F9, Fga, Fgb, Fgg, Ggcx, Klkb1, Plat, Plg, Vkorc1
